Organism: Homo sapiens
Source: Harmonizome dataset GeneRIF Biological Term Annotations
Set type: biological term
Association: gene-biological term associations from literature-supported statements describing functions of genes
Measurement: association by literature curation

Genes (2):
NDUFA8, NDUFB7

Gene list: ndufs5
NADH dehydrogenase (ubiquinone) Fe-S protein 5, 15kDa (NADH-coenzyme Q reductase). This gene is a member of the NADH dehydrogenase (ubiquinone) iron-sulfur protein family. The encoded protein is a subunit of the NADH:ubiquinone oxidoreductase (complex I), the first enzyme complex in the electron transport chain located in the inner mitochondrial membrane. Alternative splicing results in multiple transcript variants and pseudogenes have been identified on chromosomes 1, 4 and 17. [provided by RefSeq, May 2010] (NCBI Entrez Gene Database, 4725)
